# Microvessels

Organism: Mus musculus
Source: miEAA, miRWalk Organs mature

microRNAs (1):
- mmu-miR-15a-5p
